Organism: Drosophila melanogaster
Source: FlyBase gene groups

S9a serine oligopeptidases (S9AP) (2):
CG2528, CG5355

Dipeptidyl peptidases iv (DPPIV) (5):
CG3744 CG11034 ome CG17684 Dpp10

Gene group: S9 serine peptidases (S9P)
Identifier: FBgg0001432
Parent terms: subgroup of Serine peptidases (SPEPT); subgroup of Peptidase family s9 (S9)
Child terms with annotated genes: S9a serine oligopeptidases (S9AP) (2); Dipeptidyl peptidases iv (DPPIV) (5)
